Set: MP:0002904 increased circulating parathyroid hormone level
Species: Mus musculus
Database: Enrichr library MGI Mammalian Phenotype 2017
Set type: genes associated with a phenotype

Genes (12):
Prlr, Tfap2b, Cyp27b1, Vdr, Clcn7, Gnas, Col1a1, Cldn16, Snx10, Smpd3, Il6st, Dmp1
